Organism: Bos taurus
Source: Gene Ontology annotations
Aspect: biological process
Further genes annotated only to more specific terms: 1005
Evidence codes: IBA biological aspect of ancestor; IEA electronic annotation

Genes annotated directly: involved in, IEA (78):
- A0ABI0NRY1
- ADGRV1 (adhesion G protein-coupled receptor V1)
- AGRN (agrin)
- ALX4 (ALX homeobox 4)
- APLP1 (amyloid beta precursor like protein 1)
- ASCL3 (achaete-scute family bHLH transcription factor 3)
- ASCL4 (achaete-scute family bHLH transcription factor 4)
- ASCL5 (achaete-scute family bHLH transcription factor 5)
- CASP8 (caspase 8)
- CELSR1 (cadherin EGF LAG seven-pass G-type receptor 1)
- CELSR2 (cadherin EGF LAG seven-pass G-type receptor 2)
- CER1 (cerberus 1, DAN family BMP antagonist)
- CSF1R (colony stimulating factor 1 receptor)
- CTNS (cystinosin, lysosomal cystine transporter)
- DLG5 (discs large MAGUK scaffold protein 5)
- DLL4 (delta like canonical Notch ligand 4)
- EIF2B2 (eukaryotic translation initiation factor 2B subunit beta)
- EIF2B4 (eukaryotic translation initiation factor 2B subunit delta)
- ENPP1 (ectonucleotide pyrophosphatase/phosphodiesterase 1)
- EPHA2 (EPH receptor A2)
- EREG (epiregulin)
- FGFR1 (fibroblast growth factor receptor 1)
- FOXC1 (forkhead box C1)
- FOXC2 (forkhead box C2)
- FOXD2 (forkhead box D2)
- FOXD3 (forkhead box D3)
- FOXE1 (forkhead box E1)
- FOXE3 (forkhead box E3)
- FOXI1 (forkhead box I1)
- FOXI2 (forkhead box I2)
- FOXI3 (forkhead box I3)
- FOXL1 (forkhead box L1)
- FOXL2 (forkhead box L2)
- FOXP1 (forkhead box P1)
- FOXP2 (forkhead box P2)
- FRAS1 (Fraser extracellular matrix complex subunit 1)
- GATA6 (GATA binding protein 6)
- GDNF (glial cell derived neurotrophic factor)
- GSC (goosecoid homeobox)
- HES5 (hes family bHLH transcription factor 5)
- HGF (hepatocyte growth factor)
- HNF1B (HNF1 homeobox B)
- IFT54 (intraflagellar transport 54)
- INHBA (inhibin subunit beta A)
- INSR (insulin receptor)
- LOC618409 (interferon regulatory factor 4)
- LOXL3 (lysyl oxidase like 3)
- LRRK2 (leucine rich repeat kinase 2)
- MKKS (MKKS centrosomal shuttling protein)
- NEK8 (NIMA related kinase 8)
- NKX2-1 (NK2 homeobox 1)
- NKX2-4 (NK2 homeobox 4)
- NOTCH2 (notch receptor 2)
- NTRK3 (neurotrophic receptor tyrosine kinase 3)
- NUP133 (nucleoporin 133)
- PAX4 (paired box 4)
- PLXNA2 (plexin A2)
- PLXNA3 (plexin A3)
- RBPJ (recombination signal binding protein for immunoglobulin kappa J region)
- SCN5A (sodium voltage-gated channel alpha subunit 5)
- SHH (sonic hedgehog signaling molecule)
- SLC2A10 (solute carrier family 2 member 10)
- ST14 (ST14 transmembrane serine protease matriptase)
- TBC1D23 (TBC1 domain family member 23)
- TGFBR2 (transforming growth factor beta receptor 2)
- TGFBR3 (transforming growth factor beta receptor 3)
- TGM1 (transglutaminase 1)
- TIGD5 (tigger transposable element derived 5)
- UBE3A (ubiquitin protein ligase E3A)
- WDR11 (WD repeat domain 11)
- WNT10A (Wnt family member 10A)
- WNT10B (Wnt family member 10B)
- WNT2 (Wnt family member 2)
- WNT2B (Wnt family member 2B)
- WNT3 (Wnt family member 3)
- WNT3A (Wnt family member 3A)
- WNT7A (Wnt family member 7A)
- WNT7B (Wnt family member 7B)

Genes annotated directly: involved in, IBA (7):
- FXR1 (FMR1 autosomal homolog 1)
- FXR2 (FMR1 autosomal homolog 2)
- GH1 (growth hormone 1)
- NRG3 (neuregulin 3)
- SOBP (sine oculis binding protein homolog)
- TLX1 (T cell leukemia homeobox 1)
- TLX3 (T cell leukemia homeobox 3)

GO term: animal organ development
Development of a tissue or tissues that work together to perform a specific function or functions. Development pertains to the process whose specific outcome is the progression of a structure over time, from its formation to the mature structure. Organs are commonly observed as visibly distinct structures, but may also exist as loosely associated clusters of cells that work together to perform a specific function or functions.
Identifier: GO:0048513
Synonyms: development of an organ; organogenesis
Parent terms: is a animal gross anatomical part developmental process
Child terms with annotated genes: kidney development (116); placenta development (28); brain development (213); sensory organ development (211); heart development (188); muscle organ development (77); gonad development (75); animal organ morphogenesis (306); respiratory tube development (32); lung development (32); pancreas development (30); animal organ regeneration (2); biomineral tissue development (35); skin development (92); maintenance of animal organ identity (2); hematopoietic or lymphoid organ development (24); embryonic organ development (140); gland development (94); animal organ maturation (10); genitalia development (9); cartilage development (48); convergent extension involved in organogenesis (1); uterus development (3); urinary bladder development (1); bone development (65); trachea development (2); mesenchyme development (90); adipose tissue development (12); gallbladder development (1); ureter development (5)
